calcium-dependent self proteolysis
Bos taurus, Gene Ontology annotations

The calcium-dependent hydrolysis of proteins into smaller polypeptides and/or amino acids by cleavage of their own peptide bonds.

Identifier: GO:1990092
Parent terms: is a self proteolysis
Aspect: biological process
Evidence codes: ISS sequence or structural similarity

Genes annotated directly (1):
- CAPN3 (calpain 3): involved in, ISS
